lipid metabolic process
Homo sapiens, Harmonizome dataset GO Biological Process Annotations 2025

The chemical reactions and pathways involving lipids, compounds soluble in an organic solvent but not, or sparingly, in an aqueous solvent. Includes fatty acids; neutral fats, other fatty-acid esters, and soaps; long-chain (fatty) alcohols and waxes; sphingoids and other long-chain bases; glycolipids, phospholipids and sphingolipids; and carotenes, polyprenols, sterols, terpenes and other isoprenoids. (Gene Ontology, GO_0006629)

Link: http://amigo.geneontology.org/amigo/term/GO:0006629
Set type: biological process
Association: gene-biological process associations from curated gene annotations
Measurement: association by literature curation

Genes (260):
AASDH, ABCA2, ABCB11, ABCB4, ABHD11, ABHD15, ACADL, ACADSB, ACBD4, ACBD5, ACBD7, ACD, ACLY, ACOT1, ACOT11, ACOT2, ACOT4, ACOT6, ACOX1, ACP6, ACSBG2, ACSF2, ACSF3, ACSL1, ACSL3,
ACSL4, ACSS2, AGMO, AGPAT1, AGPAT2, AGPS, AKR1C2, AKR1C3, AKR1C4, ALDH3B1, ALDH3B2, ALKBH7, ALOX12, ALOX15, ALOX15B, ANGPTL3, ANGPTL8, AOAH, APOA4, APOBEC1, APOC1, APOC4, APOD, APOF, APOL2,
APOL4, APOL5, ATP5F1A, AWAT1, AWAT2, B4GALT1, B4GALT4, BAAT, BCKDK, BDH1, BTN2A1, C1D, CD36, CEL, CEPT1, CES1, CH25H, CHKA, CHPT1, CIDEA, CLN8, CLPS, CLU, CPNE1, CPNE7,
CPT1A, CPT1B, CPT1C, CROT, CYP17A1, CYP1A1, CYP1B1, CYP21A2, CYP2A6, CYP2B6, CYP2C19, CYP2C8, CYP2C9, CYP2E1, CYP2J2, CYP2W1, CYP3A4, CYP3A43, CYP3A5, CYP3A7-CYP3A51P, CYP4A11, CYP4B1, CYP4F11, CYP4F12, DBI,
DECR2, DGAT2L6, DGKA, DGKB, DGKE, DGKG, DGKQ, DGKZ, DHCR24, DHRS4, DHRS9, DOK7, ECHDC3, ENPP6, FA2H, FABP5, FABP6, FADS2, FADS6, FAM135A, FAM135B, FASN, GAL3ST1, GDE1, GGPS1,
GGT1, GGT5, GPAT4, GPX4, GPX5, HMGCL, HMGCS1, HSD17B10, HSD17B2, HSD17B6, HSPG2, KRTAP11-1, LCAT, LDLR, LEP, LGALS13, LIPE, LIPG, LIPH, LIPI, LIPT1, LOC107987479, LPA, LPCAT3, LPCAT4,
LPIN2, LPL, LRP2, LRP8, MBOAT1, MBOAT2, MBOAT4, MBOAT7, MECR, MGLL, MGST2, MGST3, MLXIPL, MSMO1, MTLN, MTTP, MUSK, NAAA, NCEH1, NR1I2, OCRL, OLAH, OMA1, PAFAH1B2, PAFAH1B3,
PAFAH2, PCCA, PCCB, PDE3A, PER2, PHYH, PIP4P1, PITPNA, PITPNB, PITPNM1, PLA1A, PLA2G15, PLA2G1B, PLA2G2A, PLA2G2D, PLA2G2E, PLA2G3, PLA2G4C, PLA2G5, PLAA, PLAAT3, PLAAT4, PLB1, PLCB2, PLCD1,
PLIN1, PLPP1, PLPP2, PLPP3, PLPP4, PLPP5, PLPP6, PLPPR1, PLPPR2, PLPPR3, PLPPR4, PLPPR5, PLTP, PM20D1, PNLIP, PNPLA8, PORCN, PPARA, PPARD, PPARG, PPT1, PRKAA1, PRKAA2, PTGES2, RBP3,
RDH16, RDH5, RICTOR, SDR9C7, SGPL1, SIRT2, SLC16A11, SLC22A24, SLC27A4, SOAT2, SREBF1, SREBF2, STARD3, SULT1E1, SULT2A1, SULT2B1, THEM4, TIPE3, TMEM43, TMEM86B, TPRA1, TSPO, TTPA, UBL4A, UCP3,
UGT1A1, UGT1A7, UGT1A8, UGT2B10, UGT2B15, UGT2B17, UGT2B28, UGT2B7, ZNF202, ZNF670
